Organism: Homo sapiens
Source: ChEA3 tissue library, circulatory
Content: genes co-expressed with the factor in samples of this tissue

Co-expressed genes (300):
ZBTB26, BTLA, TMEM218, ZNF613, BTBD8, ZNF182, TPM3P9, ZNF140, NDUFAF6, C11orf65, FDCSP, ALG1L2, ZNF107, TRAJ21, TSGA10, FAM185A, RWDD3, ZNF846, TRAJ33, FCMR, PPP2R3C, GUSBP1, ZPBP2, TRAJ38, THAP12P4,
KMT5B, TRAJ42, TRAJ17, RAD51B, CEP57, TRAJ40, ESCO1, TRAJ36, PDIK1L, ZNF700, CD3E, NR2C1, RESF1, TRAJ19, TRAJ6, RP11-428G5.4, ZNF852, TRAJ16, PNRC2, CWC22, TRAJ13, RP11-564A8.8, TRAJ31, TRAJ23, ETAA1,
MS4A1, ITGB3BP, PHF3, SMC6, TRAJ3, COMMD3, TRAJ12, ANTXRLP1, GVINP1, TRBJ1-3, TRBV19, ANKRD26, DENND2D, ATP5MC2P3, AC067945.3, SMC3, CFAP36, MBD2, PARVG, NACA, RBBP9, APOB, HNRNPA3P15, FYB1, COMMD10,
APOBR, QRSL1, TRAV27, SF3B1, CCDC82, LEF1, RP4-673D20.5, FAM185BP, C12orf42, WDR89, STIMATE-MUSTN1, TRMT13, TPR, TRAJ39, CH17-60O17.5, PNISR, EMC2, TMPRSS13, ZNF658B, RPL26, TRAJ9, CTC-493P15.2, RNF138P1, PASD1, ZNF630,
IKZF1, RP11-755J8.1, SELL, FAIM, PMEL, CFAP70, FNDC9, MYO3A, ROCK1, CUL3, LUC7L2, PTRH2, ORMDL1, SPEF2, IFT74, RP11-346E8.1, RBL2, TRAJ10, METTL25, CYP2R1, IPCEF1, ZNF226, MYB, RP11-304C12.4, FAM30C,
TRAJ11, ZNF84, TTC14, CWF19L2, ADPRM, ATM, RP11-241M13.2, KLHL14, ZNF510, ARRDC5, ANAPC10, RTRAF, BANK1, ZNF211, CEP162, EBAG9, SAGE4P, SPATA7, PDCD2, EQTN, TIGD7, AC005477.1, POF1B, KIAA1586, RASGRP2,
ZNF782, PPP4R3B, IGHJ3P, MTATP6P11, ZNF781, HTATSF1, ZNF678, TRAJ44, CENPC, DNAH6, SLC26A7, NEK3, PSMA3, CYP4F12, CHMP2B, GRIN3A, STAB2, ZNF32, RAD21, ZNF30, PZP, THOC1, DDX59, GOLGA8J, CD19,
LARP7, RMP64, U2SURP, EXOSC3, DPEP2, LRRC37B, TRAJ41, PHF14, TRAJ45, TOP2B, IGHD, CHURC1, EDAR, SLC5A12, IFT81, U82695.5, MRPS17P5, BRCC3, HMGN3, PLEKHA8P1, PSMC6, TNFRSF13B, SERBP1P6, CFAP91, ANAPC4,
KIF27, PIERCE2, TRAJ47, TRIM71, HLA-V, MAGEB18, ADCY10P1, REG3A, HSPE1P26, EIF3E, RP11-16E23.4, SCRN3, ADAP1, RP11-814E24.1, MCUR1, SCN4A, CXCL13, GTF2F2, ZNF585B, MTF2, RP11-349A22.2, MTATP6P29, CH17-224D4.1, IGHJ6, CEP70,
ROBO2, AC022819.1, NUPR1, MROH7, TRAJ29, HLA-F, CR2, RBM47, PARP11, CCDC146, C11orf21, AC079248.1, TLCD4-RWDD3, RBM18, SBK1, NLRP6, PDX1, SLN, TRIM60P18, HLA-DQB2, ZNF441, LYST, RP11-574E24.3, MYLK3, DUX4L19,
POT1, ZNF189, NME5, PPIAL4G, IGKJ5, AL121578.7, SEPTIN7P2, ZNF823, IGKV1-33, AC004019.10, SPRR3, IGHVIII-2-1, USP33, ZNF33B, USP1, CDX2, CT476828.20, DMRTC1B, FAM90A10, HLA-DPB2, GOLGA2P9, MKKS, DMRTC1, AL590235.1, IGHV3-6,
FAM9A, KRT26, SLC35G1, PAFAH1B1, PIPSL, WDR87, IGKV2D-24, ZNF638, REG1A, FGA, TOX3, PDSS1P1, USP17L22, CUL1P1, ZNF577, UQCRB, CCDC182, RP11-1264N5.1, MTND5P5, BCL2, GABRA1, MAPK8, GABRA2, DUX4L25, PABPC1P8

Transcription factor: ZNF138 (zinc finger protein 138)
